Organism: Mus musculus
Source: Gene Ontology annotations
Aspect: molecular function
Evidence codes: IBA biological aspect of ancestor; IDA direct assay; IEA electronic annotation; IGI genetic interaction; IKR key residues; IMP mutant phenotype; ISA sequence alignment; ISO sequence orthology; ISS sequence or structural similarity; NAS non-traceable author statement; TAS traceable author statement

Genes annotated directly (131):
- Zap70: enables, IDA PMID:14738763; IEA
- Map3k1: enables, IEA; ISO PMID:15001576
- Pak2: enables, IDA PMID:23509247; IEA
- Prkaca: enables, IDA PMID:15465019; IDA (has input Fscb) PMID:17855365; IDA (has input Naxe) PMID:18202122; IEA; 1 more
- Cdkl5: enables, IEA; IBA; ISO; ISO PMID:27466189
- Grk2: enables, IDA PMID:15218143; IEA; ISO
- Coq8b (coenzyme Q8B): enables, ISS; ISO; ISO (part of ubiquinone biosynthetic process; directly positively regulates polyprenyldihydroxybenzoate methyltransferase activity) PMID:38425362
- Pskh1: enables, IDA PMID:15526037; IEA
- Hipk4: enables, IDA PMID:18022393; IEA
- Csnk1d: enables, IDA PMID:10848614; IGI with Wnt5a, Csnk1e (has input Dvl2; part of positive regulation of non-canonical Wnt signaling pathway) PMID:17244647; IDA PMID:19414593; IMP PMID:29191835; 3 more
- Map3k2: enables, ISO PMID:15001576
- Gsk3a: enables, IDA PMID:14730361; IDA PMID:22539723; IEA
- Prkg1: enables, IDA PMID:15465019; IEA; ISO
- Smok2b: enables, IDA (occurs in sperm) PMID:10647005; IEA
- Mapk3: enables, IDA PMID:15383658; IEA
- Trim24 (tripartite motif-containing 24): enables, IDA PMID:10562550
- Akt2: enables, IDA (has input C2cd5) PMID:21907143; IEA
- Ikbkb: enables, IMP PMID:12235208; IDA PMID:15684432; IEA; ISS; 1 more
- Atm (ataxia telangiectasia mutated): enables, IDA PMID:10710310; IDA PMID:15364958; TAS PMID:15604234
- Hipk1: enables, IEA; ISS PMID:9748262
- Cdk2: enables, IDA PMID:21508411; IDA PMID:28031483; IEA
- Lyn: enables, IDA (occurs in mast cell) PMID:9000133; IEA
- Irak2: enables, ISO PMID:12220507
- Wee1 (WEE 1 homolog 1 (S. pombe)): enables, IDA PMID:7551544; IEA
- Aurka: enables, IDA PMID:9245792; IEA; ISO; ISS
- Prpf4b (pre-mRNA processing factor 4B): enables, IEA; ISS PMID:9102632
- Mapk1: enables, IDA PMID:14744933; IEA
- Csnk1a1: enables, IDA PMID:21930935; IEA
- Melk: enables, IDA PMID:9305775; IEA
- Pim2: enables, IDA PMID:11854514; IEA
- Bub1b: enables, ISS; IBA; IEA; ISO
- Map3k3: enables, ISS; IEA; ISO; ISO PMID:15001576
- Smok1: enables, IDA (occurs in sperm) PMID:10647005; IEA
- Fer: enables, IDA PMID:12192036; IEA
- Irak3: enables, IDA PMID:12054681; IEA
- Pkdcc: enables, IDA PMID:19465597
- Nek2: enables, IDA (has input Hmga2) PMID:14668482; IDA (has input Necab3) PMID:14697346; IEA; ISS; 1 more
- Atr (ataxia telangiectasia and Rad3 related): enables, IDA PMID:15364958; TAS PMID:15604234; IEA; ISO
- Csnk1e: enables, IDA PMID:14701732; IGI with Wnt5a, Csnk1d (has input Dvl2; part of positive regulation of non-canonical Wnt signaling pathway) PMID:17244647; IDA PMID:19414593; IMP PMID:29191835; 2 more
- Ksr1: enables, IMP PMID:21441104; IEA; IBA
- Rps6kb2: enables, IDA (has input Irs1) PMID:15249583; IEA; ISO
- Mapk6: enables, IDA (has input Cdc42ep2) PMID:22508986; IDA (has input Cdc42ep3) PMID:22508986; IEA
- Nlk: enables, IDA PMID:9448268; IEA
- Irak1: enables, IDA (occurs in peritoneal macrophage) PMID:10549626; IDA PMID:12054681; IEA; ISO
- Stradb: enables, IDA PMID:12574163
- Ripk3: enables, IDA PMID:10490590; IEA; IBA; ISO
- Stk3: enables, ISS; IEA; ISO
- Dclk2: enables, IDA PMID:16684769; IEA
- Map3k10: enables, IDA PMID:15062575; IEA
- Src: enables, IDA PMID:11274221; IDA (has input Dvl2) PMID:19920076; IMP (occurs in macrophage; has input Fcgr2b) PMID:23100514; IDA PMID:24190966; 3 more
- Dclk1: enables, IDA PMID:16684769; IEA; ISO
- Chuk: enables, IDA PMID:15684432; IEA; ISS; ISO
- Hipk3: enables, IEA; ISO; ISS PMID:9748262
- Grk6: enables, IDA (part of protein phosphorylation) PMID:10446210; IEA
- Akt3: enables, IEA; ISO PMID:10092583
- Wnk1: enables, IDA PMID:15350218; IEA; ISO
- Tssk4: enables, IDA PMID:17927909; IEA
- Braf: enables, IDA PMID:17563371; IEA; ISO
- Lrrk2: enables, IDA PMID:24510904; IEA; ISO
- Hipk2: enables, IDA PMID:9748262; IEA; ISO
- Eif2ak3: enables, IDA PMID:14517290; IDA (has input Nfe2l2; part of endoplasmic reticulum unfolded protein response) PMID:14517290; IMP PMID:15542627; IEA; 1 more
- Rps6kb1: enables, IDA (has input Irs1) PMID:15249583; IMP (occurs in fibroblast; has input Irs1) PMID:15249583; IEA; ISO
- Stk4: enables, IEA; ISO PMID:19962960
- Cdk14: enables, IDA PMID:9202329; IEA
- Fyn: enables, IDA PMID:11826099; IEA; ISO
- Met: enables, IDA PMID:7651534; IEA
- Mapk15: enables, ISS; IEA; ISO
- Chek2: enables, IDA PMID:10710310; IEA; ISO
- Ripk1: enables, IMP PMID:25015821; IEA; ISS; ISO; 1 more
- Cdk7: enables, IDA PMID:12748294; IEA
- Pik3c3 (phosphatidylinositol 3-kinase catalytic subunit type 3): enables, IMP PMID:15010863
- Ptk2b: enables, IDA PMID:11274221; IEA
- Pdgfra (platelet derived growth factor receptor, alpha polypeptide): enables, IEA; ISO PMID:24190966
- Eif2ak1: enables, IMP PMID:11726526; IEA
- Nrk: enables, IDA PMID:10801798; IEA; IBA; ISA PMID:10559491
- Pak1: enables, IDA PMID:14580336; IDA PMID:23509247; IDA PMID:23528453; TAS PMID:9160885; 2 more
- Rock2: enables, IDA PMID:25959411; IEA; ISO
- Gsk3b: enables, IDA PMID:14730361; IDA PMID:22539723; IEA; ISO
- Lrrk1: enables, IBA
- Mapk14: enables, IDA (occurs in fibroblast) PMID:10943842
- Ppp1r9b (protein phosphatase 1, regulatory subunit 9B): enables, ISO; IEA
- Cdk1: enables, IEA; ISO; ISO PMID:22854038
- Trim28 (tripartite motif-containing 28): enables, IDA PMID:10562550
- Chek1: enables, IMP PMID:15364958; IEA; ISO
- Fes: enables, IDA PMID:12192036; IEA
- Bckdk: enables, IDA PMID:9611264; IEA
- Mapk8: enables, IDA PMID:24889144; IEA
- Stk31: enables, IDA PMID:22205278
- Mapk7: enables, IDA PMID:14515274; IDA PMID:11139578; IEA
- Rps6ka2: enables, IDA PMID:15526037; IEA
- Pak3: enables, IDA PMID:23509247; IEA; ISO
- Csnk2a2: enables, IDA PMID:27998980; IEA
- Coq8a (coenzyme Q8A): enables, ISS
- Prkcz: enables, IDA PMID:14730360; IEA; ISO
- Pkn1: enables, IMP PMID:12783890; IEA; ISO
- Uhmk1: enables, TAS PMID:19015237; IEA
- Eif2ak2: enables, IDA PMID:15545996; IMP PMID:21123651; IDA PMID:7519779; IEA; 1 more
- Ikbke: enables, IDA (part of immune response; part of gene expression; part of interleukin-17-mediated signaling pathway; has input Traf3ip2) PMID:21822257
- Plk1: enables, IDA PMID:21637952; IEA; ISO; ISO PMID:22854038
- Dapk1: enables, IDA PMID:20053891; IEA; ISO
- Mapk9: enables, IDA PMID:24889144; IEA
- Nek1: enables, IEA; IBA; ISO PMID:15604234
- Dyrk3: enables, IDA PMID:12356771; IEA; ISO
- Bmp2k: enables, IDA PMID:11500515; IEA
- Ccnd1 (cyclin D1): enables, IDA PMID:12588994
- Cdk4: enables, IDA PMID:12130539; IDA PMID:12588994; IDA PMID:21508411; IEA
- Grk5: enables, IBA
- Ccl3 (C-C motif chemokine ligand 3): enables, ISS; ISO
- Stk39: enables, IDA (has input Slc12a1) PMID:21907141; IDA (has input Slc12a3) PMID:21907141; IEA
- Mak: enables, IDA (has input Rp1) PMID:21148103; IEA
- Map3k4: enables, IDA PMID:16157600; IEA
- Abl1: enables, IDA (has input Crk) PMID:11864995; IDA PMID:12672821; IMP (part of integrin-mediated signaling pathway; part of neuropilin signaling pathway; has input Pxn; occurs in retina; positively regulates angiogenesis) PMID:24863063; IEA; 1 more
- Trpm7 (transient receptor potential cation channel, subfamily M, member 7): enables, IDA PMID:29203869; IBA; ISO; IEA
- Limk2: enables, IMP PMID:11784110; IEA
- Aurkc: enables, IDA PMID:9809744; IEA; ISS; ISO
- Obscn (obscurin, cytoskeletal calmodulin and titin-interacting RhoGEF): enables, IDA PMID:23392350; IEA; IBA
- Sgk1: enables, IDA PMID:15383658; IEA
- Bub1: enables, IEA; ISS; IBA; ISO
- Trpm6 (transient receptor potential cation channel, subfamily M, member 6): enables, IMP PMID:28821869; IBA; IEA
- Rassf2 (Ras association (RalGDS/AF-6) domain family member 2): enables, IEA; ISO PMID:19962960
- Pak4: enables, IDA PMID:23509247
- Raf1: enables, TAS PMID:10329666; IEA; ISO
- Dclk3: enables, IDA PMID:16684769; IEA
- Map3k14: enables, IEA; ISO; ISO PMID:15001576
- Nek5: enables, IDA PMID:23727203; IEA; IBA
- Myo3a (myosin IIIA): enables, ISS; IEA; ISO
- Mapkapk5: enables, IDA PMID:15538386; IDA (has input Cdc42ep3) PMID:22508986; IEA
- Akt1: enables, IDA PMID:14730361; IDA PMID:15010863; IDA PMID:15192701; IDA PMID:16357133; 3 more
- Ulk1: enables, IDA PMID:10624947; IMP PMID:22539723; IDA PMID:9600096; IEA
- Hunk: enables, IDA PMID:10662544; IEA
- Cdk5: enables, IDA PMID:11226314; IDA PMID:11343650; IDA PMID:11517264; IDA PMID:12077184; 12 more

Genes annotated directly: enables, IEA (276):
1810024B03Rik, 4921509C19Rik, Aak1, Aatk, Abl2, Acvr1b, Acvr1c, Acvr2a, Acvr2b, Acvrl1, Alk, Amhr2, Ankk1, Araf, Arhgap33os, Axl, Blk, Bmpr1a, Bmpr1b, Bmx, Brsk1, Brsk2, Btk, Camk1, Camk1d,
Camk1g, Camk2a, Camk2b, Camk2g, Camk4, Camkk1, Camkk2, Cdc42bpa, Cdc42bpg, Cdk10, Cdk11b, Cdk13, Cdk15, Cdk16, Cdk17, Cdk18, Cdk19, Cdk20, Cdk6, Cdk9, Cdkl1, Cdkl2, Cdkl3, Cdkl4, Cit,
Clk1, Clk2, Clk4, Csf1r, Csk, Csnk1g1, Csnk1g2, Csnk1g3, Csnk2a1, Dapk2, Ddr1, Ddr2, Dmpk, Dstyk, Dyrk2, Dyrk4, Egfr, Epha1, Epha2, Epha3, Epha4, Epha5, Epha6, Epha7, Epha8,
Ephb1, Ephb2, Ephb3, Ephb4, Erbb2, Erbb3, Erbb4, Ern1, Ern2, Fgfr1, Fgfr2, Fgfr3, Fgfr4, Fgr, Flt1, Flt3, Flt4, Frk, Gak, Gm4922, Gm5157, Gm5890, Gm6176, Gm6882, Gm7168,
Gm7356, Gm7358, Grk1, Grk3, Gucy2c, Gucy2d, Gucy2e, Gucy2f, Gucy2g, Hck, Igf1r, Insrr, Irak4, Itk, Jak1, Jak2, Jak3, Kalrn, Kdr, Kit, Lats1, Lats2, Lck, Limk1, Map2k1,
Map2k2, Map2k3, Map2k4, Map2k6, Map2k7, Map3k11, Map3k12, Map3k13, Map3k15, Map3k20, Map3k21, Map3k6, Map3k7, Map3k9, Map4k4, Mapk10, Mapk4, Mapkapk2, Mapkapk3, Mark2, Mark3, Mark4, Mast1, Mast2, Mast3,
Mast4, Mastl, Matk, Mertk, Mink1, Mknk1, Mknk2, Mok, Mst1r, Musk, Mylk, Mylk2, Mylk3, Mylk4, Myo3b, Nek11, Nek3, Nek4, Nek6, Nek7, Nek8, Nek9, Nim1k, Npr1, Npr2,
Ntrk1, Ntrk2, Ntrk3, Nuak1, Nuak2, Oxsr1, Pask, Pbk, Pdk2, Pdpk1, Phkg1, Phkg2, Pik3r4, Pim1, Pim3, Pkn2, Pkn3, Plk2, Plk3, Plk4, Pnck, Pomk, Prkacb, Prkcb, Prkd3,
Prkg2, Prkx, Ptk2, Ptk6, Ret, Ripk2, Ripk4, Rock1, Ror1, Ror2, Ros1, Rps6ka1, Rps6ka3, Rps6ka4, Rps6ka5, Rps6ka6, Rskr, Sbk1, Sbk2, Sbk3, Sgk2, Sgk3, Sik1, Sik2, Sik3,
Smok2a, Smok3a, Smok3b, Smok3c, Snrk, Srms, Srpk1, Srpk2, Srpk3, Stk10, Stk11, Stk25, Stk32a, Stk32b, Stk32c, Stk33, Stk36, Stk38, Stk38l, Stk40, Styk1, Taok2, Taok3, Tec, Tek,
Tesk2, Tex14, Tgfbr2, Tie1, Tlk1, Tlk2, Tnk1, Tnk2, Trio, Trp53rkb, Tssk1, Tssk2, Tssk5, Tssk6, Ttk, Ttn, Txk, Tyk2, Tyro3, Ulk2, Ulk3, Vrk2, Wee2, Wnk2, Wnk4,
Yes1

Genes annotated directly: enables, ISO (9):
Cad, Ccl12, Ccl8, Elp1, Ccl11, Hk1, Haspin, Taf1, Stt3a

Genes annotated directly: enables, IEA; ISO (49):
- Cdc42bpb
- Map3k8
- Camk2d
- Nme7 (NME/NM23 family member 7)
- Prkaa1
- Pdgfrb (platelet derived growth factor receptor, beta polypeptide)
- Slk
- Mmd2 (monocyte to macrophage differentiation-associated 2)
- Pdk4
- Dyrk1b
- Cilk1
- Prkcq
- Prkd1
- Prkcd
- Syk
- Ilk
- Aurkb
- Tgfbr1 (transforming growth factor, beta receptor I)
- Prkaa2
- Pdk3
- Prkd2
- Clk3
- Prkcg
- Map2k5
- Mark1
- Tnik
- Prkdc
- Dyrk1a
- Prkch
- Insr (insulin receptor)
- Eif2ak4
- Taok1
- Tnni3k
- Avp (arginine vasopressin)
- Nek10
- Prkce
- Vrk1
- Dapk3
- Prkca
- Map3k5
- Pdk1
- Stk16
- Cdc7 (cell division cycle 7)
- Pink1
- Fam20c
- Mtor
- Mmd (monocyte to macrophage differentiation-associated)
- Acvr1 (activin A receptor, type 1)
- Ccl5 (C-C motif chemokine ligand 5)

Genes annotated directly: enables, IEA; IBA (13):
Speg, Stk35, Prag1, Map3k19, Mos, Grk4, Pdik1l, Ksr2, Peak1, Riok2, Lmtk3, Pkmyt1, Lmtk2

Genes annotated directly: enables, IEA; ISS; ISO (8):
- Cdk12
- Cdk8
- Ltk
- Prkci
- Stk17b
- Stk26
- Tesk1
- Wnk3

Shown not to apply (15):
- Coq8a : enables, ISS
- Coq8b : enables, ISS
- Epha10 (Eph receptor A10)
- Ephb6 (Eph receptor B6)
- Mapk7 : enables, IDA PMID:11296239
- Mlkl: enables, IDA PMID:24012422
- Nrbp1 (nuclear receptor binding protein 1)
- Rps6kc1: enables, IBA
- Rps6kl1 (ribosomal protein S6 kinase-like 1): enables, IBA
- Ryk: enables, IKR PMID:11135307; IDA PMID:1334548
- Snx15 (sorting nexin 15): enables, IBA
- Tbck: enables, NAS PMID:15289607
- Trib1 (tribbles pseudokinase 1): enables, TAS PMID:20410507
- Trib2 (tribbles pseudokinase 2): enables, ISS
- Tssk4 : enables, IDA PMID:17927909

Complexes and other annotated entities (3):
- Cyclin L1-CDK11B(p110) complex: enables, ISS
- Cyclin L1-CDK11B(p58) complex: enables, ISS
- Cyclin L2-CDK11B(p110) complex: enables, ISS

Further genes annotated to more specific terms (91):
Nme1, Ciita, Brd2, Mup2, Htatip2, Hjv, Pik3cg, Prkag3, Tbk1, Brd4, Nrg2, Bmpr2, Mapkap1, Stkld1, Efemp1, Baz1b, Pak5, Alpk3, Map4k5, Mapk12, Nrbp2, Mup3, Rptor, Pdgfrl, Ttbk2,
Ephb6, Dcaf1, Prkag1, Twf1, Bcr, Ccnh, Mup4, Strada, Map4k3, Ttbk1, Pikfyve, Dipk1c, Sostdc1, Prkab1, Nrbp1, Pik3cb, Fjx1, Nrp1, Prkab2, Ly6g6e, Nme2, Eef2k, Pkm, Tgfbr3l, Fastk,
Chka, Smg1, Mapk11, Itpka, Fgfrl1, Pck2, Dbf4, Alpk1, Cask, Pak6, Tgfbr3, Ccnd3, Mup11, Nrp2, Mlst8, Map4k1, Ccnk, Prkag2, Epha10, Csnk2b, Pik3ca, Map4k2, Pck1, Mst1, Cpne3,
Camkv, Riok1, Alpk2, Mup5, Top1, Pgk1, Dgkq, Rictor, Blvra, Vrk3, Mapk13, Stk24, Riok3, Tssk3, Fbxw7as1, Mup1

GO term: protein kinase activity
Catalysis of the phosphorylation of an amino acid residue in a protein, usually according to the reaction: a protein + ATP = a phosphoprotein + ADP.
Identifier: GO:0004672
Parent terms: is a kinase activity; is a phosphotransferase activity, alcohol group as acceptor; is a catalytic activity, acting on a protein
Child terms with annotated genes: protein histidine kinase activity (2); protein serine/threonine kinase activity (435); protein serine/threonine/tyrosine kinase activity (39); protein tyrosine kinase activity (142); transmembrane receptor protein kinase activity (81); histone kinase activity (29); beta-adrenergic receptor kinase activity (4); cyclin-dependent protein kinase activity (29); protein serine kinase activity (using GTP as donor) (1); protein serine kinase activity (364)
